malonyl-CoA biosynthetic process
Canis lupus familiaris, Gene Ontology annotations

The chemical reactions and pathways resulting in the formation of malonyl-CoA, the S-malonyl derivative of coenzyme A.

Identifier: GO:2001295
Synonyms: malonyl-CoA anabolism; malonyl-CoA biosynthesis; malonyl-CoA formation; malonyl-CoA synthesis
Parent terms: is a acyl-CoA biosynthetic process; is a malonyl-CoA metabolic process
Aspect: biological process
Evidence codes: IEA electronic annotation

Genes annotated directly (3):
- ACACA (acetyl-CoA carboxylase alpha): involved in, IEA
- ACACB (acetyl-CoA carboxylase beta): involved in, IEA
- ACLY (ATP citrate lyase): involved in, IEA
